# fructokinase activity

Organism: Dictyostelium discoideum
Source: Gene Ontology annotations
Aspect: molecular function
Evidence codes: IEA electronic annotation

Catalysis of the reaction: ATP + D-fructose = ADP + D-fructose 6-phosphate.

Genes annotated directly (1):
- DDB_G0281705 (hypothetical protein): enables, IEA

Identifier: GO:0008865
Parent terms: is a hexokinase activity
